# Generalized Epilepsy with Febrile Seizures Plus, Type 12

Organism: Rattus norvegicus
Source: Rat Genome Database disease ontology annotations
Evidence codes: ISO sequence orthology

A disease characterized by variable types of seizures, most often febrile seizures, sometimes combined with additional nonfebrile seizures, including focal or generalized seizures. Caused by heterozygous mutation in the SLC32A1 gene on chromosome 20q11.

Genes annotated directly (1):
- Slc32a1 (solute carrier family 32 member 1): ISO from OMIM; ISO from ClinVar PMID:25741868

Identifier: DOID:9007852
Synonyms: GEFS+12; GEFS+, type 12; GEFSP12
Parent terms: is a generalized epilepsy with febrile seizures plus
